Fg Syndrome
Homo sapiens, Harmonizome dataset DisGeNET Gene-Disease Associations

An X-linked disease characterized by retardation, hyperactivity, hypotonia, broad thumbs, big first toes and a characteristic facial appearance including macrocephaly and has an X-linked recessive inheritance pattern. (Human Disease Ontology, DOID_14711)

Link: https://www.disgenet.org/browser/0/1/0/C1845546
Set type: disease
Association: gene-disease associations curated from genetic association studies
Measurement: genetic association by data aggregation from genome-wide association and other genetic association studies

Genes (14):
- CASK (calcium/calmodulin dependent serine protein kinase)
- MED12 (mediator complex subunit 12)
- FLNA (filamin A)
- MID2 (midline 2)
- IGBP1 (immunoglobulin binding protein 1)
- OBP2A (odorant binding protein 2A)
- HPD (4-hydroxyphenylpyruvate dioxygenase)
- KIF22 (kinesin family member 22)
- VSX1 (visual system homeobox 1)
- CCN6 (cellular communication network factor 6)
- RCOR1 (REST corepressor 1)
- GLI3 (GLI family zinc finger 3)
- AGO2 (argonaute RISC catalytic component 2)
- FMR1 (fragile X messenger ribonucleoprotein 1)
